Compounds and their targets, Probes & Drugs
Organism: Homo sapiens

PD230863: CYP3A4 (biochemical pActivity 8.25); CYP2C19 (biochemical pActivity 4.4)
PD132561: CYP3A4 (biochemical pActivity 8.4)
PHTHALYLSULFATHIAZOLE: CYP3A4 (biochemical pActivity 8.9); PTGS1 (biochemical pActivity 4.88); FOLP (inhibitor)
NLG802: CYP3A4 (cellular pActivity 5.3); CYP2C19 (cellular pActivity 4.33); CYP2D6 (cellular pActivity 4.72)
PD192086: CYP3A4 (cellular pActivity 5.31); SCN5A (biochemical pActivity 6.81; cellular pActivity 6.81)
PD192190: CYP3A4 (cellular pActivity 5.44); SCN5A (biochemical pActivity 7.11; cellular pActivity 7.11)
AMG-337: CYP3A4 (inhibitor; biochemical pActivity 4.3); MET (inhibitor, modulator; biochemical pActivity 8.3; cellular pActivity 8.3; drug target)
TABIMORELIN: CYP3A4 (inhibitor; biochemical pActivity 5.1; drug target); ALOX15 (biochemical pActivity 4.6); GHSR (agonist, modulator; biochemical pActivity 8.52; cellular pActivity 8.52; drug target)
TDI-015051: CYP3A4 (inhibitor; biochemical pActivity 7.7)
TROLEANDOMYCIN: CYP3A4 (inhibitor; biochemical pActivity 7.8)
ML368 Analog: CYP3A5 (biochemical pActivity 4.28); CYP3A4 (biochemical pActivity 6.32)
Cedirogant: CYP3A5 (biochemical pActivity 6.69)
Cholesterol sulfate: CYP46A1 (biochemical pActivity 7.3); RORA (agonist)
Cholesterol 24-hydroxylase-IN-1: CYP46A1 (cellular pActivity 8.07)
CYP4A11/CYP4F2-IN-1: CYP4A11 (biochemical pActivity 7.72); CYP4F2 (biochemical pActivity 7.77)
TP0472993: CYP4A11 (inhibitor; biochemical pActivity 6.85); CYP4F2 (inhibitor; biochemical pActivity 7.4)
PD214097: CYP4A2 (biochemical pActivity 7.48); CYP4F1 (biochemical pActivity 7.8)
PD021012: CYP4A4 (biochemical pActivity 5.75)
compound 7c [PMID: 36414390]: CYP4F12 (biochemical pActivity 5.8); CYP4Z1 (inhibitor; biochemical pActivity 7.38; cellular pActivity 7.38); CYP4F11 (biochemical pActivity 6.54)
SESAMIN: CYP4F2 (inhibitor; biochemical pActivity 6.42); TRPM8 (cellular pActivity 5.01)
PD061312: CYP51 (biochemical pActivity 4.0)
PD061906: CYP51 (biochemical pActivity 4.1)
Corydaline: CYP51 (biochemical pActivity 4.1)
PD061730: CYP51 (biochemical pActivity 4.3)
PD061379: CYP51 (biochemical pActivity 4.4)
WAY-269292: CYP51 (biochemical pActivity 4.6)
WAY-269274: CYP51 (biochemical pActivity 4.6)
PD061652: CYP51 (biochemical pActivity 4.7)
PD218155: CYP51 (biochemical pActivity 4.8)
WAY-269271: CYP51 (biochemical pActivity 4.9)
PD243350: CYP51 (biochemical pActivity 4.9)
PD216896: CYP51 (biochemical pActivity 6.12); ALDH1A1 (biochemical pActivity 4.65); RORC (biochemical pActivity 6.45)
SDZ285-428: CYP51 (biochemical pActivity 7.15); CYP27B1 (cellular pActivity 6.21); CYP24A1 (cellular pActivity 7.82)
WAY-322169: CYP51 (biochemical pActivity 7.3); HIF1A (biochemical pActivity 5.0)
ISAVUCONAZONIUM: CYP51A (inhibitor; drug target)
ANALOGUE A: CYP51A1 (cellular pActivity 6.52)
compound 10 [PMID: 31663733]: CYP51A1 (inhibitor; biochemical pActivity 6.0)
WAY-298087: CYP73A16 (biochemical pActivity 4.3)
PD230179: CYP73A16 (biochemical pActivity 6.01)
PD119579: CYP73A16 (biochemical pActivity 6.06); CYP73A1 (biochemical pActivity 6.05)
